Organism: Homo sapiens
Source: Gene Ontology annotations
Aspect: cellular component
Evidence codes: IEA electronic annotation

Genes annotated directly (1):
- ARPC1B (actin related protein 2/3 complex subunit 1B): part of, IEA

GO term: tubulobulbar complex
Actin-based structures involved in establishing close contact between Sertoli-Sertoli cells or Sertoli-spermatids in the seminiferous tubules of the testes.
Identifier: GO:0036284
Synonyms: TBC
Parent terms: is a protein-containing complex
